Gata3 (GATA binding protein 3)
Mus musculus, TransmiR v3, ChIP-seq

Level 1: binding at a predicted promoter (177):
mmu-mir-23a, mmu-mir-702, mmu-mir-1941, mmu-mir-142a, mmu-mir-453, mmu-mir-5623, mmu-mir-6924, mmu-mir-1668, mmu-mir-1946b, mmu-mir-6950, mmu-mir-130c, mmu-mir-3547, mmu-mir-12206, mmu-mir-1962, mmu-mir-484, mmu-mir-6236, mmu-mir-3097, mmu-mir-541, mmu-mir-9b-1, mmu-mir-7085, mmu-mir-762, mmu-mir-6409, mmu-mir-12193, mmu-mir-7239, mmu-mir-5625,
mmu-mir-155, mmu-mir-6982, mmu-let-7e, mmu-mir-700, mmu-mir-6896, mmu-mir-142b, mmu-mir-5615-1, mmu-mir-3572, mmu-mir-7683, mmu-mir-6936, mmu-mir-7023, mmu-mir-449b, mmu-mir-5113, mmu-mir-3968, mmu-mir-7673, mmu-mir-12187, mmu-mir-3473c, mmu-mir-339, mmu-mir-7012, mmu-mir-7080, mmu-mir-103-2, mmu-mir-7055, mmu-mir-449c, mmu-mir-3064, mmu-mir-7671,
mmu-mir-1271, mmu-mir-7678, mmu-mir-3088, mmu-mir-5119, mmu-mir-8111, mmu-mir-3057, mmu-mir-1905, mmu-mir-485, mmu-mir-6930, mmu-mir-8095, mmu-mir-3110, mmu-mir-1970c, mmu-mir-6374, mmu-mir-7040, mmu-mir-7059, mmu-mir-7063, mmu-mir-496a, mmu-mir-369, mmu-mir-1932, mmu-mir-5106, mmu-mir-695, mmu-mir-1970b, mmu-mir-12197, mmu-mir-101c, mmu-mir-6933,
mmu-mir-10a, mmu-mir-342, mmu-mir-7658, mmu-mir-7060, mmu-mir-599, mmu-mir-6902, mmu-mir-7652, mmu-mir-7220, mmu-mir-449a, mmu-mir-1942, mmu-mir-125a, mmu-mir-378d, mmu-mir-701, mmu-mir-7001, mmu-mir-382, mmu-mir-6957, mmu-mir-1191a, mmu-mir-3072, mmu-mir-7216, mmu-mir-5104b, mmu-mir-6416, mmu-mir-3083b, mmu-mir-6481, mmu-mir-497b, mmu-mir-688,
mmu-mir-7656, mmu-mir-7045, mmu-mir-5135, mmu-mir-24-1, mmu-mir-6361, mmu-mir-12195, mmu-mir-6405, mmu-mir-6974, mmu-mir-706, mmu-mir-6347, mmu-mir-7227, mmu-mir-138-2, mmu-mir-12182, mmu-mir-5104, mmu-mir-377, mmu-mir-574, mmu-mir-7086, mmu-mir-6358, mmu-mir-7657, mmu-mir-350, mmu-mir-151, mmu-mir-12191, mmu-mir-134, mmu-mir-466q, mmu-mir-1893,
mmu-mir-23b, mmu-mir-8096, mmu-mir-3102, mmu-mir-6920, mmu-mir-680-1, mmu-mir-12188, mmu-mir-6345, mmu-mir-2136, mmu-mir-1956, mmu-mir-146b, mmu-mir-3080, mmu-mir-8100, mmu-mir-540, mmu-mir-27b, mmu-mir-7019, mmu-mir-8090, mmu-mir-3971, mmu-mir-410, mmu-mir-6546, mmu-mir-103-1, mmu-mir-668, mmu-mir-875, mmu-mir-219a-2, mmu-mir-8113, mmu-mir-24-2,
mmu-mir-6956, mmu-mir-6926, mmu-mir-9-3, mmu-mir-3965, mmu-mir-5620, mmu-mir-21c, mmu-mir-5103, mmu-mir-412, mmu-mir-665, mmu-mir-99b, mmu-mir-5616, mmu-mir-873b, mmu-mir-12202, mmu-mir-8120, mmu-mir-8116, mmu-mir-6940, mmu-mir-1900, mmu-mir-27a, mmu-mir-1945, mmu-mir-7236, mmu-mir-154, mmu-mir-6376, mmu-mir-8110, mmu-mir-337, mmu-mir-6961,
mmu-mir-6977, mmu-mir-409

Level 2: binding at a promoter supported by high-throughput data (262):
mmu-let-7a-1, mmu-let-7d, mmu-let-7f-1, mmu-let-7f-2, mmu-mir-101b, mmu-mir-106b, mmu-mir-128-1, mmu-mir-128-2, mmu-mir-1306, mmu-mir-130b, mmu-mir-148b, mmu-mir-15b, mmu-mir-16-2, mmu-mir-181a-1, mmu-mir-181a-2, mmu-mir-181b-1, mmu-mir-181b-2, mmu-mir-1839, mmu-mir-1843a, mmu-mir-1843b, mmu-mir-185, mmu-mir-186, mmu-mir-1892, mmu-mir-1894, mmu-mir-1902,
mmu-mir-1907, mmu-mir-1929, mmu-mir-1930, mmu-mir-1931, mmu-mir-1934, mmu-mir-1938, mmu-mir-1943, mmu-mir-1947, mmu-mir-1949, mmu-mir-1950, mmu-mir-1951, mmu-mir-1958, mmu-mir-1960, mmu-mir-1967, mmu-mir-1981, mmu-mir-1982, mmu-mir-1b, mmu-mir-207, mmu-mir-210, mmu-mir-219b, mmu-mir-21a, mmu-mir-22, mmu-mir-223, mmu-mir-25, mmu-mir-26b,
mmu-mir-29a, mmu-mir-29b-1, mmu-mir-301a, mmu-mir-301b, mmu-mir-3061, mmu-mir-3062, mmu-mir-3066, mmu-mir-3068, mmu-mir-3069, mmu-mir-3076, mmu-mir-3077, mmu-mir-3082, mmu-mir-3084-1, mmu-mir-3084-2, mmu-mir-3087, mmu-mir-3091, mmu-mir-3094, mmu-mir-3098, mmu-mir-30c-1, mmu-mir-30d, mmu-mir-30e, mmu-mir-3101, mmu-mir-3103, mmu-mir-3112, mmu-mir-3113,
mmu-mir-320, mmu-mir-33, mmu-mir-330, mmu-mir-331, mmu-mir-343, mmu-mir-3473d, mmu-mir-3473e, mmu-mir-3473g, mmu-mir-3474, mmu-mir-3569, mmu-mir-361, mmu-mir-3618, mmu-mir-378a, mmu-mir-423, mmu-mir-491, mmu-mir-5098, mmu-mir-5100, mmu-mir-5114, mmu-mir-5116, mmu-mir-5121, mmu-mir-5122, mmu-mir-5123, mmu-mir-5125, mmu-mir-5128, mmu-mir-5131,
mmu-mir-5133, mmu-mir-5134, mmu-mir-5618, mmu-mir-5619, mmu-mir-5621, mmu-mir-5622, mmu-mir-5624, mmu-mir-598, mmu-mir-6359, mmu-mir-6371, mmu-mir-6399, mmu-mir-6407, mmu-mir-6418, mmu-mir-6516, mmu-mir-6541, mmu-mir-664, mmu-mir-671, mmu-mir-687, mmu-mir-6897, mmu-mir-6898, mmu-mir-6900, mmu-mir-6904, mmu-mir-6905, mmu-mir-6907, mmu-mir-6908,
mmu-mir-6910, mmu-mir-6911, mmu-mir-6912, mmu-mir-6913, mmu-mir-6916, mmu-mir-692-1, mmu-mir-6921, mmu-mir-6922, mmu-mir-6925, mmu-mir-6928, mmu-mir-6929, mmu-mir-693, mmu-mir-6931, mmu-mir-6938, mmu-mir-6942, mmu-mir-6945, mmu-mir-6946, mmu-mir-6947, mmu-mir-6948, mmu-mir-6951, mmu-mir-6952, mmu-mir-6954, mmu-mir-6955, mmu-mir-6958, mmu-mir-6959,
mmu-mir-6960, mmu-mir-6964, mmu-mir-6965, mmu-mir-6966, mmu-mir-6967-1, mmu-mir-6967-2, mmu-mir-697, mmu-mir-6970, mmu-mir-6971, mmu-mir-6975, mmu-mir-6976, mmu-mir-6979, mmu-mir-6984, mmu-mir-6986, mmu-mir-6987, mmu-mir-6988, mmu-mir-6989, mmu-mir-6990, mmu-mir-6992, mmu-mir-6993, mmu-mir-6994, mmu-mir-6997, mmu-mir-6998, mmu-mir-6999, mmu-mir-7002,
mmu-mir-7003, mmu-mir-7007, mmu-mir-7013, mmu-mir-7015, mmu-mir-7016, mmu-mir-7020, mmu-mir-7021, mmu-mir-7024, mmu-mir-7026, mmu-mir-7028, mmu-mir-7030, mmu-mir-7031, mmu-mir-7033, mmu-mir-7036a, mmu-mir-7036b, mmu-mir-7037, mmu-mir-7038, mmu-mir-7039, mmu-mir-704, mmu-mir-7041, mmu-mir-7042, mmu-mir-7043, mmu-mir-7048, mmu-mir-7049, mmu-mir-7050,
mmu-mir-7051, mmu-mir-7052, mmu-mir-7053, mmu-mir-7054, mmu-mir-7058, mmu-mir-7064, mmu-mir-7065, mmu-mir-7067, mmu-mir-7068, mmu-mir-7069, mmu-mir-707, mmu-mir-7070, mmu-mir-7075, mmu-mir-7079, mmu-mir-7081, mmu-mir-7082, mmu-mir-7083, mmu-mir-7089, mmu-mir-709, mmu-mir-7090, mmu-mir-7092, mmu-mir-7115, mmu-mir-7119, mmu-mir-719, mmu-mir-721,
mmu-mir-7219, mmu-mir-7225, mmu-mir-7237, mmu-mir-744, mmu-mir-761, mmu-mir-7650, mmu-mir-7651, mmu-mir-7654, mmu-mir-7663, mmu-mir-7664, mmu-mir-7665, mmu-mir-7668, mmu-mir-7669, mmu-mir-7670, mmu-mir-7672, mmu-mir-7674, mmu-mir-7675, mmu-mir-7676-2, mmu-mir-7677, mmu-mir-7682, mmu-mir-7687, mmu-mir-7a-1, mmu-mir-8093, mmu-mir-8094, mmu-mir-8097,
mmu-mir-8098, mmu-mir-8102, mmu-mir-8104, mmu-mir-8107, mmu-mir-8108, mmu-mir-8112, mmu-mir-8118, mmu-mir-8119, mmu-mir-872, mmu-mir-877, mmu-mir-93, mmu-mir-98
